PHOX2B (paired like homeobox 2B)
Homo sapiens, ChIP-Atlas target genes

Method: ChIP-seq peaks within 1 kb of the transcription start site, averaged over public experiments; at most 1,000 genes are listed

Genes ranked by mean peak score (1000):
DIABLO, RAPGEF2, FAM110B, DBH, DRGX, CCDC182, HNMT, ABCA12, KIAA0319, LMO1, ELAVL4, PHOX2A, IL15RA, TCF4, DOT1L, FCER1A, TLX2, IL22, GRWD1, PCLO, TAOK3, SCHIP1, HMGA1, SSUH2, PCGF1,
DLC1, TMEM225B, TRIM24, RGMB, ALG14, PRKACB, GTF2F1, DAB2IP, STARD4, SPTBN1, RUNX1T1, RFPL1, HEXIM2, TRIP4, SCML4, ELAVL2, ZNF235, MTRNR2L2, TOM1L1, H3C12, SEMA5B, GSE1, VIP, CCDC68, ATP5F1B,
SCYL2, DEPDC4, SLC25A44, PHOX2B, TCF12, EYS, WFIKKN2, ATF6, CHRDL2, TRPM8, GLRX, TPD52, C8B, HFE, SNX3, BCAS2, INTU, CMKLR2, CHRNA9, NET1, HTR3B, SPATS1, ZNF219, TMEM253, MFSD6,
GRSF1, OARD1, GLT6D1, PSMG4, MTRNR2L8, SLC6A2, KLHL12, OR10G7, RNF14, RAPGEF4, MFSD11, LRRC8B, CHD6, TLR7, ZBTB18, SNX2, PAMR1, H2BC5, DNAJA2, ATG4C, CBFA2T2, RP1L1, MYLK4, ANKDD1B, IQCF3,
TNFRSF19, H4C2, RBL2, OSTC, ARPP21, TMEM258, FEN1, GAST, KIF1A, NID2, LIX1, SMARCD2, NBN, MTMR1, SNAI1, RS1, XYLB, AGR3, PNN, MAP2, ANO6, DCTD, POSTN, BSDC1, SIX2,
ARNT, PRR13, VANGL2, TYW1, SBDS, OR52N4, RNF32, STXBP3, AKIRIN2, SAMD9L, TRIM46, SHOX2, UBN2, TYW1B, TRMU, LYZL2, API5, SUCNR1, DDR2, FUZ, CAPS2, IFNAR1, MYOG, P2RY12, TUBB1,
RPUSD2, TTLL6, LSMEM1, HAND2, PDE4B, GARNL3, NAE1, TFDP2, CABLES1, KIF6, FAM163B, CTR9, AKAP1, KDSR, EIF2B5, TMX2, MED19, MDC1, PNP, ZNF619, CLVS1, PDP2, SEC14L1, MLLT11, CDC42SE1,
KHSRP, SRSF2, CEP128, ZMPSTE24, CCNL1, CD36, LYSET, MOAP1, VPS36, RAP1B, NOMO2, TUBE1, FAM229B, KLB, CFDP1, SULT2B1, LIMCH1, SNRPC, MACIR, RADIL, FGL1, RHBDD1, ZNF407, CD68, ST18,
ZMAT2, SEL1L, HLA-DPA1, ALKBH5, NOMO3, NOMO1, GPR68, RFTN1, PDE4D, SLC25A12, SPEGNB, TIAM2, HDAC9, CDK12, TDRKH, TBPL1, LIN28B, NPAS1, CBX5, RIMBP2, PCOTH, OXR1, MIPEP, NFAM1, LARP4,
CDYL, FRA10AC1, KLHL5, NBEA, MAB21L1, CDKN2C, KLRC1, BRD4, EMILIN1, TRAPPC9, ZNF148, RPS29, ADAR, MYNN, MLEC, H4C5, CYB561, CDH12, SLC1A7, TUBA1C, RGPD2, RGPD1, NAT1, SLMAP, SPATS2,
BDNF, CRYZL1, ZNF547, TRAPPC2B, MACC1, C1orf185, ILF2, RBM12, KRT24, CPNE1, ALOXE3, MALSU1, ANAPC15, TM4SF4, RPS14, MARCKS, CSTF2T, HABP2, DEFB130B, DEFB130A, ACKR4, ITGAV, FASTKD1, FILIP1L, CMSS1,
IL15, FZD2, RIT2, FDPS, CD53, TBR1, SLC17A2, KLK10, MFAP1, POLR1H, FNIP2, FITM2, MYT1L, ZEB2, HTR3E, GPR22, FBXO16, ABCA6, CNIH4, PTPRR, IL13RA2, LCMT1, KCNT2, PDCD2, ZFP30,
TMEM94, DHX16, MPV17L2, XPOT, TTC39C, PRPSAP2, GMNC, KHDC4, SRR, SMG6, THOC5, CS, VPS33B, GLRX5, FGF1, AKR1D1, TNRC18, CDCA7L, SNX10, ABT1, HS3ST5, GABRA1, H3C10, H2AC13, CLASP2,
POLR3A, OR13A1, MEF2C, BAIAP2, SMIM18, MIGA2, GET3, SPINK6, PRR16, HOXC6, HOXC4, ANKRD54, AGFG2, OTOP3, CLDN18, MTMR4, SIRT4, NME9, CREBL2, BAZ1A, CAPN7, CHST11, ADGRE2, KRTAP3-1, FNDC3B,
CSGALNACT1, TMEM259, SLC25A38, SEMA6B, SERPINF1, IGSF6, SVIL, PHF19, RNF7, RFPL4AL1, HEG1, GTPBP1, AGBL3, SULT6B1, CEBPZOS, PAPOLG, KLHL32, SLA, SH2D4B, ZNF789, FGD4, TUBD1, RPS6KB1, PTH2R, ZNF529,
UNC5A, TMEM45B, RDH16, P2RX6, CALM2, SRPK2, AANAT, ZFAND6, CDH6, DNAJC1, TXNDC15, LSG1, SIN3A, SCG3, HADHA, XKR9, UNC13B, TMX4, SALL1, LACTB2, KAZN, GIP, FAM124B, TOMM40L, RNASE9,
RFPL4A, PDC, MSX2, GATAD1, FRG2B, SULT1C3, TAAR8, PDCL, WDR49, TLX3, NGDN, COQ5, PELI1, NOD1, ZNF608, RMDN2, ZBED3, COX7A2L, SPSB4, ATXN7L3B, NMT1, DCAKD, CYTH1, SFR1, LRP12,
SSBP1, RUFY3, THNSL1, SP1, PSMD8, NFATC4, LDB1, KATNB1, ATP2C1, SULT1C4, SPAST, MARCHF7, ENTREP1, RD3, CPN2, MACROH2A1, RGS7BP, HTR1F, CA1, PBX2, FBXO9, SMUG1, GRIPAP1, ZNF536, NT5C3A,
SCN2A, MRPS35, TDP1, EFCAB11, E2F8, PSKH1, H1-5, PRSS47P, TMEM106B, LINGO1, CLVS2, ECSIT, SORCS1, ZC4H2, VEPH1, GGA1, DBNDD2, ALG10, TTI2, TMEM119, NCOR2, ERMP1, SALL4, FKBP7, RAB4B,
CCT8, SLC4A5, NIPSNAP3A, BTBD8, SETD1B, RIMS1, MFSD8, H4C11, ABHD18, KIF2A, C5orf63, ZW10, STX18, H3C6, BICRAL, SNX6, PLCXD1, MTOR, MRPS30, FBXO21, ADD3, ZNF791, ZNF490, KAT6B, CCDC59,
OR6S1, POLDIP3, NUP93, TBC1D21, TMEM117, PABPN1, IL19, GSTCD, MCC, SPMAP2L, GOLGA8O, DUXB, SPRED2, MOB4, LANCL1, CNPY1, PPIP5K2, LPIN1, GIN1, CPHXL, COIL, EHMT2, C2, RPRD1A, ZNF215,
ARHGAP36, SMTN, PDCD1LG2, ADAMTS3, PPP1R12B, TMEM18, IRS2, GOLGA8N, C8orf48, LRRN3, DHX32, CDH19, S1PR2, EDNRB, CRYGC, TMEM60, PHTF2, KCTD1, BNIP2, SLC39A6, ANP32E, YWHAQ, BCAS1, SREBF1, SLC25A3,
FEM1C, INTS5, SKIC3, DLX2, ARSK, GPR141, GOLGA8J, BRMS1L, OR10AG1, H2BC4, H2AC6, ASXL2, ARHGEF12, RXYLT1, LURAP1L, TBL1X, SND1, UNC79, LNPEP, FRG2, DHX33, FNDC7, PYGO1, MYCN, TNRC6B,
PPIL1, ZNF445, XRCC2, CLDN15, SYNE1, UBA3, THG1L, NRXN1, CD101, TRIM36, ATRX, SLC8A1, NFE2L2, ZNF780B, YIPF4, NPR3, MAP4, KLRC4-KLRK1, KLRC4, WDR47, UTS2B, POLM, OSBP2, OR8U8, OR8U1,
LRRC4B, COX7B, AMELX, STUM, MCU, UVRAG, TXNRD1, RBBP5, LRRC23, PJVK, PIP4K2B, OSTM1, KLHL41, FNDC3A, FAM107B, SCRG1, MGST2, FABP7, AP2A2, GNGT1, CD302, ATF7IP, SLC7A2, DEFB114, SARS1,
TAS2R8, SORBS2, GFM1, CSTF3, CD244, VWC2L, BTBD3, VPS26C, SPTA1, KIF14, DUSP26, MTMR7, B3GALT2, TSPAN19, PLTP, LRRIQ1, CENPC, SLC14A2, PBRM1, GNL3, PIK3C2A, NUMA1, LRTOMT, BDKRB1, ARPP19,
ESRRB, GRK6, FAR2, ETV1, C10orf143, SOX15, PLEKHH3, DAB1, POM121, ABLIM1, SMC4, IFT80, COPZ1, PIGX, KPNA2, CEP19, C7orf33, MMRN1, LINGO2, FRYL, CNOT3, CLUL1, ZC3H7B, SPATA4, SNRPD1,
RANGAP1, ARL13A, UGP2, TSPAN10, TRMT11, TAGLN3, NPLOC4, HAS2, STAT2, OR4C46, KIDINS220, GEMIN6, VPS54, PRKG1, NCAPD2, MRPL51, CERS3, ASB15, ZPLD1, TRAPPC6B, LSM5, TMPRSS11F, TEX47, REEP6, PUS7L,
PI15, PCSK4, PARP1, MEF2A, LMNA, JAM3, IRAK4, GYPA, EOMES, DBF4B, ADAM20, TTLL12, RAB3GAP2, HNRNPH2, ENTHD1, DEGS2, CDK7, TSACC, RAD51AP2, MBD3L5, GSC, C12orf57, SCO1, PRL, OR2W3,
IFNA21, ADPRM, PHLPP1, MAP2K4, CFAP300, ADGRL2, WDR74, RPS24, RAB6A, HADHB, H2BC11, H2AC11, DDX46, CREB3L2, TMEM126A, SLC26A5, PIK3C2G, ATF3, NXT1, EXTL2, ZNF708, ZFHX3, UTP3, TOR1AIP2, C1D,
RIC8B, PROZ, PRIM2, NELL2, GFRA3, F13B, ZMIZ1, URI1, TEPSIN, SNTG1, ORMDL3, NDUFAF8, LAMB1, IL5, IFNA5, HNRNPC, WASF1, TMED7-TICAM2, TMED7, RAB30, PROK1, CDC40, SETBP1, PFDN4, NUP35,
CFAP107, ATXN7, ATL2, URGCP, UBE2D4, MBNL3, ANGPTL6, SLC10A4, PRSS3, HPCAL1, AGO2, SMIM20, PIAS4, P2RY6, EPS15, DMD, CEP63, ANAPC13, PCOLCE, GNA13, DNAJB4, STAT3, NKX6-1, EPN1, CHD9,
ZNF281, THAP1, SMDT1, EIF2S3, DMTN, CLMP, BLMH, ZNF680, HOXC5, ARHGAP28, UBE2C, STAP1, SENP2, PSMG2, PERCC1, PARP15, KAT7, GPRC5A, GOLGA8Q, CNPY3, B3GNT2, YOD1, PFKFB2, N4BP2L2, DIAPH3,
CWC22, CRADD, COMMD6, ANK2, RTCA, RPL38, POT1, POLR3B, MED6, IMPG2, ICA1L, VPS39, PALB2, P4HB, DUSP6, DCTN5, ASNSD1, ASDURF, AFG1L, STARD3NL, SPRY2, NR2F1, MED16, KIFC1, CHST12,
CHN2, CCNDBP1, ZMAT3, RPRD2, OSBPL8, NTNG1, GTF2IRD2B, C1orf74, ADAMTS17, RPL27, ALG10B, TMEM205, SHC4, PPEF1, NCK1, MRPL48, MBNL2, CCDC159, ADCY10, NSA2, GFM2, FAXC, ERV3-1-ZNF117, ERV3-1, EBF1,
AKTIP, TRMT9B, RNGTT, PCDHGA10, GSTO2, FIGN, ERICH2, CDCA2, AGAP3, ZNF687, RFX3, RFC5, MEPE, VCF1, COG6, CACYBP, ASPM, SLC18B1, HEXIM1, GTF2H5, GBA1, DBR1, CD163, SPPL2B, RABEPK,
MFSD12, LSM7, GNAQ, ETFDH, ELF1, ZNF778, SOS2, RBM4, RAB27A, GABPB1, ZMYM6, TPGS1, TOMM40, SERPINE3, RTN4, RRAS, GTF3C6, GPR85, DDX52, CDC14A, GSTP1, EVI5L, CNIH1, TIMM21, FBXO15,
DIPK1A, WDR41, MSANTD3, IL9, DHRS2, UPP2, NEK7, LINC02210-CRHR1, HAT1, ELMO2, CCNG1, RUFY1, POC1A, LYSMD3, GOLGA8R, CUBN, PPIA, BRD3OS, XRN2, SH3GLB2, PFN1, PDZRN4, MYH3, FH, AK2,
PPHLN1, LIPF, CPS1, THBS4, SEZ6L2, OTUD6B, MTX3, DAD1, ASPHD1, USO1, STARD13, PAF1, NAP1L1, ATF7-NPFF, ATF7, NDUFV3, STAMBP, CWF19L2, CACFD1, TTC21B, FASTKD4, SRSF3, SPATC1L, SLC25A25, PRMT9,
NYAP2, NAIF1, AOPEP, MPND, ETV5, ZNF296, ZBTB3, SCP2, PRRC2A, PCBD2, NBPF11, MFGE8, MAST4, LRRC70, LRIT2, LIPC, INSYN2B, HGS, GEMIN7, FCHSD1, CEMP1, CCDC81, BTRC, ARL16, NEUROG2
